# Choroidal hemangioma

Organism: Homo sapiens
Source: Human Phenotype Ontology gene annotations

Benign choroidal tumour, seen in the fundus as a reddish or orange choroidal lesion and usually associated with cystoid edema, and less commonly with Subretinal fluid.

Genes with this phenotype in their diseases (5):
- CCM2 (CCM2 scaffold protein): Familial cerebral cavernous malformation (ORPHA:221061, occasional)
- GNAQ (G protein subunit alpha q): Sturge-Weber syndrome (OMIM:185300); Sturge-Weber syndrome (ORPHA:3205, occasional)
- KRIT1 (KRIT1 ankyrin repeat containing): Familial cerebral cavernous malformation (ORPHA:221061, occasional)
- PDCD10 (programmed cell death 10): Familial cerebral cavernous malformation (ORPHA:221061, occasional)
- PIK3CA (phosphatidylinositol-4,5-bisphosphate 3-kinase catalytic subunit alpha): Familial cerebral cavernous malformation (ORPHA:221061, occasional)

Identifier: HP:0007872
Parent terms: is a Abnormal choroid morphology; is a Hemangioma
